Gene set: Legius syndrome
Species: Homo sapiens
Database: Enrichr library Rare Diseases AutoRIF ARCHS4 Predictions
Set type: genes associated with a disease
Resource: https://amp.pharm.mssm.edu/geneshot/

Genes (200):
ABCC1 ABL1 ACIN1 ACTN1 ACTN4 ACTR2 ACTR3 ADAM9 AFF4 AHCTF1 AHNAK AKT1 ANKRD52 ANO6 ANTXR2 AP2B1 APLP2 ARCN1 ARFGEF2 ARHGAP35 ARHGEF11 ARHGEF2 ATP11B ATP13A3 ATXN7L3
B4GALT5 BACH1 BLTP2 BMP2K BPNT2 CANX CAPN2 CAPRIN1 CCND1 CDC42BPB CDC50A CHPF2 CLIC4 CLTC CNOT1 CPD CTNNA1 CYFIP1 DDX17 DENND5A DIAPH1 DPY19L1 DYNC1H1 EFR3A EIF3B
EIF4B EIF4G1 EIF4G2 ELF4 ERBIN ESYT2 ETF1 FAM120A FAM168B FAM91A1 FLII FLNA FUBP3 GANAB GATAD2A GCN1 GNB1 GNG12 GPR107 HDLBP HIRA HMGXB3 HNRNPU HNRNPUL1 HTT
HUWE1 IGF2R IL13RA1 IPO7 IQGAP1 ISY1-RAB43 ITGB1 ITPRID2 KDM3B KDM5C KIF13A KIF5B KIRREL1 LAMC1 LASP1 LRRC59 MACF1 MAPK1 MAPKAP1 MCL1 MED13 MED13L MGAT5 MLEC MMP14
MPRIP MSN MTPN MYH9 MYO9B MYOF NACC1 NACC2 NDST1 NFAT5 NIBAN2 NOP9 NOTCH2 NUFIP2 NUP153 NUP205 NUP98 OGFRL1 OSBPL8 OXSR1 PACSIN2 PANK3 PARP4 PATL1 PBX2
PCNX1 PDCD6IP PICALM PIP5K1A PLCB3 PPP3R1 PPP4R1 PRPF8 PRRC2A PTBP3 PTPN11 PTPRJ PURB PXN RAB35 RAD23B RALGAPB RCOR1 RIC1 RNF169 SEC16A SEC61A1 SELENON SH3BP5L SHC1
SKI SLC38A2 SLC39A7 SLC6A6 SLK SNX18 SP1 SP3 SPCS3 STRN SUPT6H SZRD1 TAOK2 TCF20 TFE3 TGOLN2 TIMP2 TLN1 TM9SF3 TMEM127 TNPO1 TPD52L2 TPM4 TRAPPC10 TRIM25
TRIO TRIP12 TRRAP UBE3C UBP1 UBQLN1 UBR4 UGGT1 UHMK1 UPF1 USP24 USP32 VCL WDFY3 WDR1 WDR26 WNK1 XPO1 XPOT ZC3H7B ZDHHC20 ZDHHC5 ZDHHC7 ZFP91 ZNF592
